microRNA set: GO0033151 v d j recombination
Species: Mus musculus
Database: miEAA, miRWalk GO mature

microRNAs (2):
mmu-miR-124-3p, mmu-miR-136-5p
